# Nfatc3

Organism: Rattus norvegicus
Source: miEAA, TransmiR Transcription factors precursor

microRNAs (3):
- rno-mir-27a
- rno-mir-23a
- rno-mir-24-2
